# regulation of glial cell proliferation (GO:0060251)

Organism: Homo sapiens
Source: miEAA, GO Annotations indirect mature

microRNAs (1):
hsa-miR-107
